Lactococcus lactis subsp. lactis: curated Gene Ontology annotations
Source: UniProt-GOA
Evidence codes: EXP inferred from experiment; IDA direct assay; ISS sequence or structural similarity

cell surface (cellular component, GO:0009986)
- pfkA (ATP-dependent 6-phosphofructokinase): located in, IDA (exists during response to acidic pH; exists during adhesion of symbiont to host) PMID:19898842

extracellular region (cellular component, GO:0005576)
- ltnA2 (Lantibiotic lacticin 3147 A2): located in, IDA PMID:10608807; located in, EXP PMID:10971756
- P85833 (Bacteriocin): located in, EXP PMID:22805947
- ltnA1 (Lantibiotic lacticin 3147 A1): located in, IDA PMID:10608807; located in, EXP PMID:10971756

plasma membrane (cellular component, GO:0005886)
- citP (Citrate transporter CitP): located in, EXP PMID:9572922

defense response to Gram-positive bacterium (biological process, GO:0050830)
- ltnA2: involved in, IDA PMID:10608807
- ltnA1: involved in, IDA PMID:10608807

ornithine metabolic process (biological process, GO:0006591)
- ceo (N(5)-(carboxyethyl)ornithine synthase): involved in, IDA PMID:2498334

peptide metabolic process (biological process, GO:0006518)
- pepT (Peptidase T): involved in, IDA PMID:15752689; involved in, IDA PMID:16233215

proteolysis (biological process, GO:0006508)
- pepT: involved in, IDA PMID:15752689; involved in, IDA PMID:16233215

tetrahydrofolate biosynthetic process (biological process, GO:0046654)
- pabB (Aminodeoxychorismate synthase component 1): involved in, ISS

N5-(carboxyethyl)ornithine synthase activity (molecular function, GO:0047126)
- ceo: enables, IDA PMID:2498334

RNA endonuclease activity (molecular function, GO:0004521)
- abiQ (Endoribonuclease AbiQ): enables, IDA PMID:23279123

aminodeoxychorismate synthase activity (molecular function, GO:0046820)
- pabB: enables, ISS

citrate:proton symporter activity (molecular function, GO:0015531)
- citP: enables, EXP PMID:22563050

cobalt ion binding (molecular function, GO:0050897)
- pepT: enables, IDA PMID:16233215

magnesium ion binding (molecular function, GO:0000287)
- pabB: enables, ISS

manganese ion binding (molecular function, GO:0030145)
- pepT: enables, IDA PMID:16233215

mannan binding (molecular function, GO:2001065)
- pfkA: enables, IDA (happens during response to acidic pH; part of adhesion of symbiont to host) PMID:19898842

protein homodimerization activity (molecular function, GO:0042803)
- pepT: enables, IDA PMID:15752689; enables, IDA PMID:16233215

protein-N(PI)-phosphohistidine-sucrose phosphotransferase system transporter activity (molecular function, GO:0022878)
- sacB (Sucrose-specific phosphotransferase enzyme IIB component): enables, ISS

tripeptide aminopeptidase activity (molecular function, GO:0045148)
- pepT: enables, IDA PMID:15752689; enables, IDA PMID:16233215

zinc ion binding (molecular function, GO:0008270)
- pepT: enables, IDA PMID:16233215
